Transcription factor: HDAC7 (histone deacetylase 7)
Species: Homo sapiens
Database: TFLink, small-scale evidence

Targets (14):
- HIF1A (hypoxia inducible factor 1 subunit alpha): inferred by curator [TRRUST]; PMID 20693714, 22172637, 29087512
- HDC (histidine decarboxylase): inferred by curator [TRRUST]; PMID 17827213, 29087512
- NR4A1 (nuclear receptor subfamily 4 group A member 1): inferred by curator [TRRUST]; PMID 15623513, 29087512
- MEF2C (myocyte enhancer factor 2C): inferred by curator [TRRUST]; PMID 11585834, 29087512
- ESR1 (estrogen receptor 1): inferred by curator [TRRUST]; PMID 21078666, 29087512
- CDKN1A (cyclin dependent kinase inhibitor 1A): inferred by curator [TRRUST]; PMID 20693714, 29087512
- MEF2A (myocyte enhancer factor 2A): inferred by curator [TRRUST]; PMID 11585834, 29087512
- MMP10 (matrix metallopeptidase 10): inferred by curator [TRRUST]; PMID 20693714, 16873063, 29087512
- CYP7A1 (cytochrome P450 family 7 subfamily A member 1): inferred by curator [TRRUST]; PMID 29087512, 17654698
- MAML1 (mastermind like transcriptional coactivator 1): inferred by curator [TRRUST]; PMID 20203086, 29087512
- MEF2D (myocyte enhancer factor 2D): inferred by curator [TRRUST]; PMID 11585834, 29087512
- AKAP12 (A-kinase anchoring protein 12): inferred by curator [TRRUST]; PMID 29087512, 22584896
- HECA (HECA ribonucleoprotein granule regulator): inferred by curator [TRRUST]; PMID 17827213, 29087512
- ACTN4 (actinin alpha 4): inferred by curator [TRRUST]; PMID 29087512, 16980305
